Organism: Caenorhabditis elegans
Source: Alliance of Genome Resources curated wild-type expression

Genes expressed here (3):
- elt-6 (Transcription factor elt-6): (Nematoda Life Stage, in situ reporter) PMID:11532911
- egl-18 (Putative transcription factor egl-18): (Nematoda Life Stage, in situ reporter) PMID:11532911
- lin-14 (Protein lin-14): (Nematoda Life Stage, immunohistochemistry) PMID:1916265; (Nematoda Life Stage, immunohistochemistry) PMID:2922060

Structure: ABarpppapa
Embryonic cell of lineage ABarpppapa fuses into embryonic large hypodermal syncytium hyp7.
Identifier: WBbt:0006433
Parent terms: is a embryonic cell; is a hyp7 precursor cell
